# establishment of blood-brain barrier

Organism: Sus scrofa
Source: Gene Ontology annotations
Aspect: biological process
Evidence codes: IBA biological aspect of ancestor; IEA electronic annotation

Establishment of the barrier between the blood and the brain. The cells in the brain are packed tightly together preventing the passage of most molecules from the blood into the brain. Only lipid soluble molecules or those that are actively transported can pass through the blood-brain barrier.

Genes annotated directly (3):
- LSR (lipolysis stimulated lipoprotein receptor): involved in, IBA; IEA
- MFSD2A (MFSD2 lysolipid transporter A, lysophospholipid): involved in, IEA
- TNFRSF1A (TNF receptor superfamily member 1A): involved in, IEA

Further genes annotated to more specific terms (1):
- MXRA8 (matrix remodeling associated 8)

Identifier: GO:0060856
Synonyms: establishment of BBB; establishment of blood/brain barrier
Parent terms: is a cell development; part of central nervous system development
Child terms with annotated genes: establishment of glial blood-brain barrier (1)
